Set: LS513_LARGE_INTESTINE
Species: Homo sapiens
Database: Harmonizome dataset CCLE Cell Line Proteomics
Description: Colon Adenocarcinoma cell line (Cancer Cell Line Encyclopedia)
Link: https://depmap.org/portal/cell_line/LS513_LARGE_INTESTINE
Set type: cell line
Association: gene-cell line associations by differential expression of genes across cell lines
Measurement: protein expression by mass spectrometry

Genes (307):
CIC TRIM3 R3HDM1 DNM1L SOX10 PHAF1 RNF126 GCHFR CRABP2 TAF1C NUCLEOLIN BRD8 SKIL HJURP ASB9 CDR2L MFAP3 HCCS PAK6 MND1 PTS DMAC2 FOXK2 ATP6V0D1 FNBP1
JTB SLC61A1 CAMK2G ELL2 STX5 GATD1 PHF20L1 CGGBP1 ARHGEF7 PLEKHA2 KLHL11 SOAT1 DOCK8 E2F6 MYL6 DEPTOR C6orf89 USP4 ENOX1 STT3A BCL2 STRAP NHS SIK2 HCFC1
TONSL HLA-A SET PROS1 LMAN2 RFTN1 CAVIN3 MMP14 RAP1GAP RPS6KB2 GRIPAP1 SPATS2 SLC25A21 NIF3L1 PAWR ARHGAP23 HNRNPF KRT81 BCAT2 ERP44 OSBP NUP43 MIS18BP1 UBA7 SYNGAP1
TUBB4B UPF3B RBMS3 ALDH1L2 RAB28 GTF2H4 SLC43A2 ABHD17A DHX8 WDR48 ACTL8 SNRNP40 CANT1 C2orf68 HBE1 ZBTB38 NCAPH GABPB1 RB1 XPO6 FOXP4 IP6K1 ADCY9 POLR2I POLR1F
ZMYM4 MED19 SERGEF ATP11B PHLDB2 ANGEL1 GEMIN5 SHROOM2 TRMT1L NDUFV3 PHKA1 NFKBIL1 TMUB1 HDLBP ZW10 NOVA2 ISG15 TAF9B GTF2H5 TP63 RPS17 RBM4 DDX41 CEP83 SON
FADS1 MTHFD2 DNAJC15 KLF10 LRRC45 NFYA UQCRFS1 DGKE TMEM38B GAP43 ACAP3 UQCC4 PRPF3 HDAC4 ADPRH CACNA2D1 MRPL53 ATPAF1 TMEM132A LYPD3 AFG2A GAK NDC80 SPC25 WIZ
RBMS1 PHF23 FBXO21 ANKRD30A NFATC3 EIF2S1 CFAP36 IQCB1 CRACD HYAL1 ATXN7L1 BPGM ANKFY1 FILIP1 ARL13B LRRC59 LZTS3 DCHS2 ILF3 IKZF2 KCNN4 PIMREG MED29 KAT6B SRP68
NUP210 ZC3H7B MAP2 TMCC1 ZC3H14 LEO1 PPP1R12C IGF2BP3 H1-0 RAP2C PPP4R3B DKC1 CTSB EP400 SPTBN1 SH3BGRL ZC3HAV1 GSTCD GDPD1 ATP8A1 KIF1B LMCD1 UQCC2 PITPNB FBXW7
NUP133 ACTR1A MRPL23 KIF5B PAPSS1 ACOT11 HNRNPA0 PTPMT1 TMEM223 MRPL54 SRXN1 ARHGAP21 DTWD1 NACC2 SEPSECS FANCD2 DNAJC25 STAT3 ADNP AIP TWF1 CCAR2 CUL4B METTL1 TRPV2
TMEM258 ACYP2 MEIS1 BMPR2 AXIN1 KAT14 ISY1 SLC25A35 PELP1 ITGA5 IFT54 AURKB DCDC1 DXO YJU2 RAB8A CDC5L P4HA2 RNF121 TMEM127 EPS15L1 UBQLN2 RBM25 ZNF598 DLAT
RFX2 PPFIBP1 FSCN1 MAP1S HMGCS1 CCDC120 IFT172 COL1A2 MID1IP1 CA9 KAT5 HAUS7 MPDU1 UQCR10 HPCAL1 SNRNP70 CDKN2A TCEA2 GOLGA3 LRRC8E ETHE1 POT1 CEP55 LAMA4 INO80E
NUDT5 SIPA1L2 HLA-DPA1 CLIP1 POMT1 TACSTD2 SRSF11 CSRP3 CEP250 SLTM ATF6 TUBB6 ALDH3A2 PIN1 PRKCSH TPCN1 ZBTB21 LYSMD1 RNF7 GDI1 TBC1D20 TRMT10A BMP2K TIMM10B HNRNPH2
GFER USP16 DNMT1 B3GALT6 SNAPC4 MBD1 CDK2AP1
